Organism: Homo sapiens
Source: Harmonizome dataset NURSA Protein Complexes
Set type: protein complex
Association: protein-protein complex associations by identification of protein in complex recovered using IP-MS
Measurement: protein complex by immuno-precipitation followed by mass spectrometry

Genes (36):
EHMT1, HSPA5, FLNA, DNAJC5B, SIGIRR, MAP4K4, HSP90AB1, GTF2I, EHMT2, TUBB4B, HSPA8, TUBB2A, WIZ, ALMS1, RUVBL2, BICD1, EEF1A2, HCFC1, TUBA3E, CEP170, TUBB, TP53BP1, TUBB6, RBBP7, VIM,
RPL7, HSPA6, NUMA1, UBQLN4, HSPA2, DDX17, TRIM33, MDC1, VAX2, CILP2, EIF4A2

Gene list: BL8090 (PRKRA)
